Organism: Homo sapiens
Source: Harmonizome dataset HPA Tissue Gene Expression Profiles
Set type: tissue
Association: gene-tissue associations by differential expression of gene across tissues
Measurement: gene expression by RNA-seq

High expression (1030):
TMPRSS15 ADA HACL1 SLC46A1 NRDE2 PDX1 SLC4A7 PIWIL2 SLC35G1 MON1A FKBP1B PANK3 ATRN FAM234A NCOA4 HEBP1 SLC27A4 GSTM4 TKFC CC2D1A SULT1A4 CBR1 TPK1 FOLH1 SULT1A3
C17orf78 CEP70 NAA60 GOSR2 MOGS CCDC25 COX11 HECTD3 TMEM65 CLDN15 SSX2IP MPND MMP20 PLEKHJ1 ADGRG4 LCT FBXL6 CCDC142 HEATR4 LPCAT3 ZUP1 SLC11A2 SEC13 CES2 ASAH2
FAM3C C1QTNF12 PBDC1 KLC4 PPP1CC DHRS11 SLC39A4 ABHD14A-ACY1 STPG3 CPSF1 ASAH2B NAGS ZNF511 TM4SF20 TMEM25 CASP16P SLC5A1 PLAAT2 GMCL1 COX6A1P2 DOLPP1 PRELID3B AQP10 SLX1A ZSCAN20
PLCB3 SLC36A1 SLX1B RBM41 CHN2 RAD18 HTR1D SHPK PEX16 LCN15 NCR2 BAIAP2L2 MYO15B TMEM256 CCK TM6SF2 HADHA RBP2 ZNF488 MYO1A PLAC8L1 ACSF3 KIAA2013 DKFZP547L112 SI
TMEM253 SLC5A9 ALPI SLC6A20 BTNL8 MTG1 MYRFL RARS1 MGAT4B ERICH6B NLRP6 SH2D7 SLC25A34 TIRAP ATG4B OAT DGAT1 QNG1 SLC67A1 TPTE2 SETD4 PCYT1A CCL25 SURF4 TEX35
AQP11 UNC5CL ACADVL AFG3L2 ATP7B DNASE1 SLC25A5 GGN C6orf58 REG3A TRAF4 C11orf86 CARD10 MALRD1 TRIM3 DEPDC4 ERICH4 MVD DEFA6 FSAF1 ADCK5 MIGA2 SAT2 GBP3 MPST
PAQR3 H2BC9 PET117 TMEM229A NPC1L1 TTC31 METTL17 MEP1B EME2 LCORL SLC5A4 NT5C1B IL5 PSME2 DNPEP ACP2 LRRC66 MYO7B RALGPS1 SSUH2 TMEM150B SMPD3 ANPEP PCYT2 APOA4
SULT1A2 NUDT22 TEP1 DMBT1 TMEM41A ACTMAP CDHR2 UGT1A1 PCK2 STARD4 ENTPD7 SH2D6 FCGRT DAB1 AXDND1 ONECUT2 BNIP5 RBM44 SLC52A1 USP45 LRRC75A C11orf24 ABCG5 SLC2A5 ZC3H11D
DGKQ PARP3 BOLA2 CCNG1 NCK2 SDF4 BTNL3 TRIM40 MGAM GFER SELENOI PDSS1 MFSD8 GNG12 C6orf136 DECR2 FABP2 CATSPERQ PHETA1 OGFOD2 ATG4D ITLN2 TRPM5 EDF1 TMEM41B
HAPLN4 TFF2 TMEM177 COA6 TREH YIF1A MTTP GRTP1 GCNT1 BRME1 LUZP1 GCNT4 PPIP5K1 AKR7A3 CREB3L3 TMCO4 MUC17 ACE PRR13 TIMM13 PPP1R16A LPIN3 OMP RMDN3 REEP6
GPR35 KDM4A NKX6-3 SCTR SOAT2 ESRRA C6orf52 SIPA1L3 MYL5 ENPP7 FBXW10B GNA11 ACSL5 CDR2L PFKFB4 NCLN PI4K2B TMEM198 TXNRD2 CENPV ABCG8 PRAP1 BAK1 ZC3H3 ISX
EXT1 AKR7A2 GLYCTK DSG4 SMIM24 CCR9 SLC15A1 GSTK1 EXOC3L4 GUCY2C KCNE2 GHRL ADH4 PRXL2B CYP7A1 SLC13A2 MUC6 ABCB10 SFXN3 AIMP2 NCSTN SLC25A37 SULT1E1 HDHD5 VPS13A
GLO1 CISD3 COQ4 REG1B SPHK2 LPIN2 CYP4F12 PDZD7 SLC25A1 CTAGE1 ZDHHC6 OR2A7 DCAF11 TNFRSF11A IGSF23 DNAJC15 ACE2 LIPF PRKAB2 CA13 SLC6A19 PAOX ADGRG7 MST1 CYP2S1
SEC16B CDHR5 SLC25A15 DNAJB7 UNC93A TUBAL3 SIKE1 PGC LRRC40 HTATIP2 PCSK5 NAPRT OTC HKDC1 MME SDHAF1 BOLL SLC30A10 AHCYL1 RTCA CPS1 SLC7A9 C8G TM4SF5 ANXA13
CHST5 GRID2IP MLX BST1 AGAP9 PFKL SLC25A20 ACOT11 GAL3ST1 SLC35B1 ENGASE RNF186 CIB2 ETV2 ANKRD9 CLUH ZDHHC11 CDK8 CYP3A4 RTCB CYP2C19 SLC35D2 ALDH18A1 ABHD18 NR1I2
CIDEB ABCB7 FDPS AGAP10P MEP1A C6orf141 CPNE7 ACBD4 CD2AP VNN1 HDHD3 LRAT GPHRA SOX30 BTD CC2D1B MRRF GALC SCT TLDC2 LHB AKAP7 SLC37A1 TNIK AKR1B10
VPS28 SLC51B DMAC2 FLVCR1 TFG CHMP4C XPNPEP1 ZFYVE27 MNMIP1 POLR2H GNB1L CASP1 XPNPEP2 PDXDC1 DNPH1 ZFPM1 ZP1 SLC2A2 PRDM16 GBA2 NUTM1 CRYL1 LMX1A GDPD1 OSBPL7
ACKR4 MRPS12 UGT1A4 RETSAT SULT1A1 PPARGC1B TMEM92 DHDH DOHH ZPLD1 LMTK1 NEUROD1 CALML4 HNF1A MAF CYP2W1 SEC24A MAP2K2 SMLR1 SULT4A1 CDC42EP5 OSGIN1 TMEM236 REG1A ANO10
GPRIN1 B3GNT8 EMC9 CDH17 GSTT1 SLC26A3 ERCC5 APOC3 FHIP1B TNFRSF14 GK ZFAND2B ACY3 MRPS5 CYP2C9 CHP2 FAM86C1P ACY1 SOWAHA SULT1B1 NHERF4 TRPV1 PIAS4 MAN2A1 H3C6
MOGAT2 SLC39A5 GPHRB GSDMB TOM1L1 COASY ACADS SCAMP5 SNX6 VIL1 CPOX CAPN15 HSD17B11 SLC66A1 C4orf33 SLC1A7 CALHM3 CACFD1 CSNK1D CYP4F2 EPN1 CTSE TRAF7 RFK TM4SF4
ERAP1 ABHD17B PBLD SEMA4G MGST3 C1orf220 TIMM10B TMEM132E MTMR11 CARMIL1 VDR PLA2G12B SLC46A3 COX6A1 SLC28A2 ENTPD8 ACOX1 WDR12 TLX2 LYG2 DEPDC7 XKR9 ARHGDIG RNPEP APOA1
UGT2B17 TENT4B RNF43 GSG1 MIER3 TPSG1 NCOR1 C9orf40 FRAT2 PLS1 TRIM36 MUC13 SLC67A2 ABCA4 SLC35A3 NSMF CASK MRPS25 GSK3A DNAAF2 BCL2L15 C6orf47 ITPKA MS4A8 PEX26
SLC37A4 ALDOB CPT1A TMEM74B SLC5A11 SERPINB6 ETV7 CERK IGF2BP2-AS1 CYP51A1 AKR1C3 PGRMC2 YBX2 TIMCC TCP10L3 NAT2 SDCBP2 SLC16A5 SCLY KNL1 CTAGE15 BDH2 PHKA2 ABCC2 A4GNT
NPHS2 LGALS4 TMEM53 XDH CLCA1 SLC25A24 C2CD2L ARHGEF16 OR2A4 TSACC CASP10 KCNE3 SCP2 TEX12 DFFB ZCCHC14 NOP9 KDM8 TNFSF15 RXFP4 BCO1 PRKG2 MAPKAPK5 BPNT1 MARVELD3
MRPS34 HTR3C SPRN APOB GPA33 CASP6 ZBTB7B FCSK RAVER2 FUOM TMEM139 SECTM1 HAPLN2 CASP3 SLC25A51 ACSS2 SSTR1 CYP2D6 PPP1R14D ZNF696 SNX32 ABCG2 ANXA4 MPV17L NOXA1
FLCN SFRP5 HTR4 KCNJ13 DDC PEPD VILL NAA40 SLC28A1 GSR SLC25A47 TBX10 FAHD1 SUCLG1 SEPHS2 ADGRB2 HOOK2 MED14 SHBG CIMAP2 EPS8L3 NHERF1 AGPAT3 CHPT1 SST
CHAT ANO9 ACADSB AGAP6 CBLC TICAM1 OCIAD2 TMEM229B FAM27B CHKB-CPT1B LBX2 TMEM144 AMN GOLT1A AGPAT2 TERB1 OR4F16 MALL MICALL2 CMPK1 CD160 CNIH1 CDX2 TMEM170A GLOD4
TTC38 B3GALT5 IL17RE HNF4G CORO2A TMUB1 HYI SLC12A7 GATA5 OPLAH SLC23A3 KRTAP5-7 AP5M1 SLC41A2 AP1AR HSD17B3 AKR1A1 TSPAN8 SLC51A MORC1 FBP1 GALM CNDP1 EBP PHRF1
OLFM4 SIGLEC15 PLIN3 ZNF705A IQGAP2 MUS81 EXD3 SLC5A12 LY6H SCO2 GPAT3 CDCA3 CTU2 KCNK10 GUCA2B C22orf42 GLTPD2 MISP HSD17B2 ESCO2 GPATCH1 SLC16A13 NR2F6 NCR3LG1 STK31
MRPL52 CIDEC TMX3 PTGR1 ASL SLC30A1 CLPX TDRD7 GGACT UCN3 AADAC ALDH1A1 KCNK16 NLRP9 UGT2A3 CYP3A5 VDAC1 GAK GIPC2 LSMEM1 GLP2R CGN LCLAT1 TJP3 DQX1
ATP5MC3 TTBK1 SLC31A1 SAR1B NR0B2 AKAP19 KALRN ALDH16A1 G6PC2 EMB OR4F29 FZD5 C17orf67 PDIA2 EFNA2 BCL3 GRAMD1B KCNK9 ADTRP FAM3A GLRX KHK CEBPG CES3 DEGS2
BRI3BP TOMM40 USH1C NOS2 BEST4 ZMYND15 LRRC28 GDA BPHL MOV10 TMEM161B TMT1B GALNT6 ZFYVE19 ACAA1 TXNDC17 REG4 SLC3A1 SULT1C2 CRLS1 CIAO3 ADAT3 CHRNA5 SEMA6C ACOT7
CIAO2A MAIP1 FZR1 AGAP7P ORAI1 KRT73 DPP4 ZNF664 PLD1 SLC67A1-AS INF2 FAABTP MPP1 FAM170B NIT1 GCLM MIA2 SEPSECS ATP1A1 CYP2C18 CLDND2 ZNF513 SLC25A6 INPP1 TMEM45B
LASP1 ADIRF SURF6 CDX1 SLC60A2 RNF123 FAM169BP AKR1B15 SLC52A2 MCU PFKFB2 HUS1B PLEKHS1 SLC7A7 TRIM15 GABRR2 FUT2 PSMB10 STAP2 TLCD2 EPB41L3 UGT3A1 AGMO OPA1 NKX2-2
PPID ABHD6 RHBDD3 DKK4 ABCB8 PRR15 CTAGE6 CCDC120 PDE4C CGB1 FEV RAVER1 WRAP73 C1orf115 GOLIM4 ENPEP CARNMT1 SDHA KCNK5 NIPSNAP1 ABCD4 TST IDNK CRACD BCL2L14
EPHA1 NEU4 CYP27A1 TPH1 EHHADH AKAP9 CTAGE4 TMEM106C ADH1A SPPL2A UCKL1 NUDT15 CMBL LETMD1 COMTD1 PLEKHA7 TRPV5 TGOLN2 ALKBH7 EPHX2 SCRN2 PLGRKT ITGA6 SULT2A1 ITLN1
TMEM86B ETHE1 CASP7 BTBD17 PDZK1 EPHB2 DHRS4 HHLA2 PMFBP1 BMP8B ATP5IF1 PKN2 GSDMD TDP2 FRK CD1D GSKIP NAPEPLD MMP13 ST14 MYH14 ENPP3 CROT LENG9 CLRN3
CNNM3 SPACA4 TRMT11 HCN3 CLCN2 NAALADL1 PIP5K1B UQCRC2 TRPM6 G6PC1 ETFDH RHOU ARSA ADAMTS13 PMM2 CYC1 CGB5 FADS6 GDPGP1 PTPRH FAM13A PUS10 PHGR1 ADH6 RTKN
SLC18B1 ZNF785 ENTPD2 CRAT B3GNT5 CDS1 GLOD5 REEP3 MAP3K11 PIGR MLXIPL PHLPP2 TMEM250 ALG12 NDUFAF4 CA9 MOB3B SLC6A13 HNF4A SLC17A4 JCHAIN HMGCS1 RAB17 SLC26A1 ZNF326
TTLL10 CLDN7 UGT1A10 MAMDC4 PTGES2 RPA4 APOC2 IFT172 DNMBP AMPD1 KRT20 F7 CDK18 ZNF789 ADAMDEC1 CCDC47 FLVCR2 MACC1 NT5C MAOA UBALD2 CRYBA4 CISD1 TMC5 C1QL3
MRPL35 IL22 NDUFS7 CALCB KCTD3 AKR1C4 AVPR1B IMPA1 SDR42E1 ANKS4B DOK4 ACBD5 TTLL6 HES6 NUB1 ZNF768 TRPM4 BEND7 GATA4 TEPSIN GGT1 RFLNA TAPBPL KCNJ3 LEAP2
RNF125 SLC23A1 MNX1 MOCOS LTK

Low expression (710):
SCGB2B2, ABHD1, UBE2Q2P16, TEKT3, UCN, ZNF559-ZNF177, ARMC12, FAM182B, C11orf65, DLEU2L, FBXO15, ALG1L1P, SYS1-DBNDD2, XPNPEP3, CAPN11, CHRM5, LYPD1, BORCS5, SMCO3, NPAS1, ABHD12B, LINC01554, MAP1LC3C, ITGAD, CCDC81,
CRB1, CCDC148, MCF2, SHOX2, GYS2, MAGEB17, GOLGA8H, SLC1A3, HHATL, PEBP4, RAD9B, MEIOC, ZNF732, WDR93, C12orf60, ST3GAL3, RFESD, PALM2AKAP2, ULBP1, DRC5, MYOZ2, ZNF578, VN1R1, RORA, LINC01119,
CSPG5, ZNF460, TBX15, ANKRD18B, GLUL, KEL, LONRF1, SSBP3-AS1, BACH2, ATXN10, PP2D1, FUT7, NXPH4, C7orf25, BTF3L4, RCL1, DNAH10OS, MARK4, TSNAXIP1, PRG4, COMP, ANKRD6, SMARCA2, KRT14, FXYD7,
NODAL, NPPA, LAIR2, KCNK7, CFAP161, SLC66A1LP, HTR1F, PCDHGA8, ERICH2, FAM186A, LRRC23, PCDHGC4, RLN2, HS6ST2, MORN4, TSKS, LINC01465, PXT1, ZNF433, ZNF467, TLE1, DIO3, ZNF418, XG, MT3,
ARK2C, ST6GALNAC6, CASTOR1, IFFO2, CYP17A1, WNT6, HIVEP3, GJB5, BCL6, ATP6V1E2, BTBD18, TXNDC2, IKZF2, TMEM170B, MTSS1, GPAT2, TBL1X, SYNE1, ZNF878, KCNE5, SYNPO2L, IGSF21, DENND5A, GABRD, POLR3G,
RPH3A, CLTCL1, QKI, ANXA8L1, NLN, LRP2BP, FAM89A, ZNF385C, GPN3, TDRD12, PNLDC1, USP13, CD300LG, ZBTB16, TMCC1, SETD7, LINC01619, MEIG1, GARIN2, OVCH1-AS1, ECHDC3, TAS2R4, ZDBF2, DEMA1, IFT56,
KIAA1328, LINC01600, ZFP92, RAPSN, PCDHB6, ALDH4A1, CAPNS2, GLIPR1L2, CLDN16, DNASE2B, RNASE3, GRM7, ATM, CST6, DNAH11, HLTF, PCDHGA3, WDPCP, ZNF750, ZNF626, FBXO43, INSYN2B, MPP4, NOCT, SLC29A1,
CEP63, HSP90AB1, SYN3, TM4SF19, ERC1, FOXO1, ADAM21, SLC35E3, AKNAD1, STIM1, UBC, HRNR, PCDHGA2, LRRK2, TIPIN, NPY5R, ADAMTS3, MAP1LC3B, NUP210L, SAXO1, NUPR1, IRX5, ZNF660, NOTCH2, IL23A,
ART4, TOR1AIP1, SPIRE1, ENO4, BICD2, ZNF843, ZNF543, PHYHD1, MAG, HCRTR1, TRPS1, GPER1, HELQ, FAM110B, CLASP1, GJC2, CRABP2, FLRT2, LMOD2, RFTN2, IRX6, CMSS1, ZNF582, SETBP1, EDA,
MEGF11, NOTCH2NLA, KIAA0825, LRRC34, PFKFB1, ZNF496, SERPINI1, B3GALT1, DDX10, SLU7, ADORA2B, KCTD19, H2BC6, C2orf76, KATNAL1, ZHX2, DZANK1, ANGPT4, IGF1R, RDX, IQSEC1, SLC22A11, CCDC180, ZMAT4, C1ORF134,
PRH1, CATSPERZ, OCM, SPACDR, RLN1, HERC1, LBP, ANXA7, OLAH, WTIP, OR2A42, TPRXL, MACF1, OR2A1, SLC22A14, TNRC6C, RGS20, ZKSCAN2, TEKT4, BLVRA, FTCDNL1, FAM153CP, ALB, CDK5RAP2, GSTT2B,
MYOZ1, BTRC, ACKR5, ZNF287, COMMD7, RHCG, ARHGAP22, PER1, WDR53, CHI3L1, HYAL4, CLEC4M, ZNF534, RPL3L, ZNF638, AMIGO3, SMYD5, TBKBP1, KATNAL2, LRRC63, NBPF14, GAMT, NAA20, PLBD2, EEF1AKMT1,
ZFP41, TOMM6, MSH6, MYH10, MAP3K7CL, CNKSR2, FBXO42, ZNF331, CNBD2, TAC4, GNRH2, FKBP5, NT5C3B, BANP, UBE2H, ZMYND10, CDKL4, CCN6, GSTT2, SFTPA2, BCL2L13, SPMIP8, CD59, CLPB, FGF22,
RAET1L, C4BPA, LINC02693, FOXO3, MTRNR2L4, TBC1D4, NEIL2, CDHR4, UBE2Q2, DUT, ZRANB1, ST3GAL1, SH2D5, GAD1, KCNJ12, HSPB3, KAT6B, TAF3, TTBK2, CYP3A43, DUSP10, NCALD, PRDX6, OSTN, CREM,
RTN2, AASS, UBFD1, POLD2, ZMAT2, VSX1, ZNF329, LOH12CR2, PHF20, ERICH6, DCAF12L2, TWIST1, EIF2B3, ASMTL, PPP4R4, EEFSEC, MATN4, RBP7, LRRC7, TNFSF4, ZNF420, BRF2, ST3GAL4, FAM120C, TCEA2,
RNF212, QSER1, MFAP3L, EIF1, NGF, IKZF4, ARMCX4, GOLGA8M, CGB7, IQCH, NENF, ELK1, ADAMTSL4-AS1, LINC01545, IBA57-DT, ZNF134, RAB4B-EGLN2, PPBP, RSPH14, NTRK2, PCDHGB6, FTO, ZIK1, PITPNC1, C1QTNF1,
CYB5R1, VXN, CEP170, PTPRQ, NAP1L1, TRIM23, STPG4, LYLDT1, ITPRIP, CFAP263, EMC1, DDI2, GLYAT, ARRDC3, ARL17A, ANXA6, USP34, AQP4, AGO2, ACRV1, ZNF483, EPG5, WASF3, ZNF680, LOXHD1,
SLC26A9, PCDHGB3, TMEM221, MDGA1, CXorf58, SRP68, ZBTB20, BCO2, SNX25, MATN1, TECTA, CCL27, A2ML1, NUDT17, RNF139, CILP2, MAP7D3, SMIM17, AK8, CDHR1, DUSP14, DNAJC27, NEDD8, ERCC4, SAP25,
SHOC1, ITGA2B, ZC3H13, PRRX1, TPBGL, FER, SKIDA1, MYCBPAP, ZNF717, LINC00923, MUC15, ZNF615, OPN1SW, TSPYL5, MYLK4, ATG10, TTC7B, TRMT112, RNF144A, ZSCAN21, UBTD1, TSC22D2, SCN1B, ABCB11, SLC39A2,
MAP2K1, BMPR1B, ZNF222, PLGLB2, PCDHGA11, ZNF404, ELOC, ACSM2B, ZFHX3, CLDN24, NCK1, MEF2A, APLF, NSMCE1, CPNE2, FTSJ1, MYBPH, ARTN, ARMC2, PKN1, CFAP95, FZD4, SAR1A, TAFA3, WDFY3,
LRRD1, NT5C2, ZNF98, DNAAF3, SCGB1D2, RPA2, PEX12, CHST3, OSBPL9, CPM, MYO9A, CUEDC2, FOXI2, ELP1, PRPS1, SFTPD, ZBTB10, MOB1B, FXYD1, ZNF544, TAF9B, PSORS1C2, CST1, BNIP3L, SYCP2L,
AUTS2, INSRR, IPO5, CXXC5, UTP4, SLC5A10, OTOGL, ELAPOR2, PTPN14, C9orf50, DPYS, HABP4, AMZ2, BBOX1, TRAPPC2B, CYP4Z1, CFAP53, WWC2, DRC8, ABHD8, CHD8, WBP11, RSRC1, MRGPRE, PCDHGA7,
ZFHX2, TRAPPC2L, NPY1R, EPS15, TOP1MT, CATSPERE, ATP6V1H, GNE, WDFY2, ATRX, KTN1, RDH16, SAXO2, WDR26, NUCKS1, TMEM42, TAOK1, HES7, NUBPL, PLCL1, SPTA1, CINP, ZNF85, PFDN5, VCF2,
NAV3, SLC36A4, FRMD4A, OGFRL1, KLC1, SMN2, EIF2AK4, POLR3H, NTAN1, SLCO3A1, NPB, CD81, ROPN1, SNAPIN, DIPK1B, HSPA1L, DCUN1D5, BCKDHA, ZNF439, SOX12, CD164L2, KCNG1, SH2D4B, PARD6A, BAALC,
RIF1, ZNF25, GNMT, KDM4D, STAU2, FRY, THBS3, SLC12A5, STOX2, TTLL1, DLX3, MAGOHB, COL10A1, SLC39A12, OR5K2, LINC01118, PRSS42P, ESR1, WNK1, SPECC1L, BLOC1S5-TXNDC5, TMEM91, PCM1, ACSBG2, NMRK2,
ITGBL1, ZNF415, DDX19A, POU2F1, PCDHGB2, GATAD2B, KNDC1, TTC23L, GABARAPL2, XIRP2, ASIP, MED27, ALOXE3, GPR45, ESYT1, PRR29, VEGFB, ZNF556, HK1, GNAT2, EFCAB6, USP47, LATS2, HMBOX1, DARS1,
PRKAR1A, FAM53C, SLC38A2, PCOLCE, UPK2, SOX5, C2CD3, COPS8, TAF6, PLCD1, HBS1L, PRMT9, OSCAR, SLC12A1, TRDN, CCL17, EPHB6, ZSWIM7, DNAH9, PPP3CC, VWDE, TPST1, SLITRK5, IL13, KLHL21,
IL6ST, SNRPN, CREBBP, USP11, PHKA1, ST6GALNAC3, OSBPL8, RIPOR1, PHKG1, C11orf58, ZNF442, C2orf42, AFG2A, DPY19L2, DSTYK, ANGPTL8, SLC66A2, PCDHA13, VSNL1, FAM194C, RNASE7, ZFPM2, CHST7, PCDHGA6, CTSF,
MDH1B, ZFP57, CEP112, RAD54L2, ATF7, ST8SIA2, NOL9, PORCN, LRRC38, SUGCT

Gene set: duodenum
The first part of the small intestine extending from the pylorus to the jejunum. (BRENDA Tissue and Enzyme Source Ontology, BTO_0000365)
